Organism: Homo sapiens
Source: Harmonizome dataset COSMIC Cell Line Gene Mutation Profiles
Set type: cell line
Association: gene-cell line associations by mutation of gene in cell line
Measurement: gene mutation by data aggregation

Genes (1267):
A2ML1, AASDH, ABCA1, ABCA10, ABCA12, ABCA13, ABCA7, ABCB11, ABHD16A, ABHD17B, ABL1, ACACA, ACER1, ACHE, ACIN1, ACOT7, ACSM5, ADAM12, ADAM28, ADAM29, ADAMTS14, ADAMTS16, ADAMTSL1, ADAMTSL4, ADAP1,
ADCY10, ADCY6, ADCY8, ADGRB2, ADGRE5, ADGRV1, ADNP, ADRA2C, AFDN, AFF2, AFM, AFP, AGBL2, AGBL5, AGRN, AHDC1, AJAP1, ALAS2, ALDH3A1, ALG13, ALK, ALMS1, ALPP, AMER1, AMOT,
AMOTL2, AMPD2, ANAPC5, ANGPTL6, ANK3, ANKAR, ANKEF1, ANKH, ANKHD1, ANKHD1-EIF4EBP3, ANKRD11, ANKRD12, ANKRD23, ANKRD45, ANKRD50, ANKRD6, ANXA3, APAF1, APCS, API5, APLP1, APOBEC1, APOBR, APOL4, AQP7,
ARFGEF3, ARHGAP21, ARHGEF12, ARHGEF2, ARHGEF7, ARID2, ARIH2, ARMC9, ARPC1B, ASL, ASNSD1, ASPH, ASTN1, ASTN2, ASXL3, ATAD3B, ATF6B, ATN1, ATP13A1, ATP13A2, ATP13A3, ATP1B2, ATPAF1, ATRNL1, ATXN2L,
AUP1, AVPR1A, AXL, BANK1, BBS2, BCAR1, BCL11A, BCL9, BCOR, BDP1, BEAN1, BICDL1, BIRC6, BMPR2, BMS1, BNIP2, BOD1L1, BOLL, BPIFB6, BRWD1, BSG, BTAF1, BTBD8, BTBD9, BTN2A1,
BTN2A2, BUD23, C1QA, C1QTNF3, C1QTNF8, C2CD2L, C3, CACNA1A, CACNA1E, CACNA2D4, CALCRL, CAMSAP1, CAMSAP2, CAPN13, CASD1, CASKIN2, CASP2, CASP6, CCDC106, CCDC148, CCDC154, CCDC169, CCDC180, CCDC51, CCDC86,
CCDC88C, CCDC92, CCHCR1, CCNA1, CCNB1IP1, CCNDBP1, CCSER2, CCT7, CD300C, CD320, CD40, CD70, CD79A, CD93, CDC25B, CDC42EP4, CDCA7L, CDH10, CDH12, CDH16, CDH8, CDR2, CELSR1, CELSR2, CELSR3,
CEMIP, CEMIP2, CENPF, CEP126, CEP131, CEP72, CETP, CFAP44, CFAP53, CFAP65, CFAP74, CHAC2, CHD1L, CHD5, CHD6, CHD7, CHERP, CHMP2A, CHRNA1, CHRNA10, CHRNA4, CHRNB2, CHST15, CHST3, CHST5,
CIB4, CIC, CKAP4, CKAP5, CLASP1, CLASRP, CLCNKA, CLDN1, CLIC6, CLMP, CLN3, CLPTM1, CLTB, CLTC, CLUH, CMTM5, CNN1, CNTN3, CNTNAP5, CNTROB, COG6, COL11A1, COL12A1, COL15A1, COL18A1,
COL4A1, COL4A2-AS2, COL4A3, COL4A5, COL6A1, COL6A2, COL7A1, COLGALT1, COMTD1, COPB2, COPS2, COPS7B, CORO2A, CORO2B, CORO6, COX6B1, CP, CPS1, CPSF1, CPSF7, CPXM2, CRB2, CRIM1, CRTAC1, CRYBG2,
CRYGC, CSDE1, CSMD1, CST9L, CSTA, CTBS, CTNNA1, CTNNAL1, CTNNB1, CTNND2, CTSC, CTTNBP2NL, CUBN, CUL1, CUL9, CXCR3, CYFIP1, CYP4F11, CYP4F12, DAB2IP, DACT1, DAG1, DCBLD2, DCC, DCHS1,
DCHS2, DCLRE1C, DCTN2, DDOST, DDX12P, DDX39B, DDX5, DDX52, DECR2, DENND11, DHTKD1, DHX16, DHX30, DHX9, DIP2B, DLAT, DLG2, DLG5, DLGAP4, DMRT2, DNAH10, DNAH11, DNAH17, DNAH3, DNAH9,
DNAJB13, DNAJC27, DNM1L, DNMBP, DNMT1, DOCK3, DOCK4, DOCK7, DOP1B, DPP6, DPY19L3, DROSHA, DSC1, DST, DTX4, DUOXA2, DYSF, DZIP1, DZIP1L, ECPAS, ECT2, EDARADD, EFEMP1, EFHC1, EFNB3,
EGFLAM, EHMT1, EIF3C, EIF3E, EIF3M, EIF4G3, ELAC2, ELAPOR2, ELFN1, ELP3, EMC3, EME1, EMILIN1, EML6, ENDOV, ENG, ENTHD1, ENTPD5, EPB41L1, EPHA1, EPHA2, EPHA5, EPHA7, EPN2, ERP29,
ERRFI1, ESPN, ESRP1, ESRRB, ETNK2, EVC2, EYS, EZR, FAF2, FAIM, FAM117B, FAM120A, FAM120B, FAM124B, FAM149B1, FAM184A, FAM187A, FAM193A, FANCA, FANCD2, FASN, FBF1, FBLIM1, FBLN2, FBN1,
FBXL6, FBXO3, FBXW5, FCAMR, FCGBP, FCHO1, FGD4, FGD5, FGFR3, FILIP1, FIS1, FLI1, FLVCR1, FMNL3, FMO1, FNBP4, FOLH1B, FOXRED2, FREM3, FRMD6, FRS2, FRY, FSCB, FSD2, FTCD,
FUBP3, FURIN, FYCO1, GABBR1, GABRR3, GALNT8, GARNL3, GBP1, GCC1, GDAP2, GEMIN4, GFM1, GFOD2, GJC2, GLI1, GLI2, GLI3, GLIS1, GLIS3, GMPR2, GNB3, GNL3L, GNPTG, GPC6, GPCPD1,
GPNMB, GPR157, GPR161, GPRC6A, GPX6, GRAMD4, GRIA4, GRIK4, GRIPAP1, GRK5, GRM6, GRM7, GSE1, GTF2H1, GTF2H2C, GTF2IRD1, GTF3C1, GTSE1, GUF1, H19, H2AC25, H3-5, HACE1, HACL2, HAO2,
HBS1L, HCN4, HDAC4, HDHD5, HELB, HELLS, HELZ2, HERC2, HERC5, HEXIM2, HHIPL1, HIC1, HLA-DQB1, HMCN1, HMGCS2, HMGXB4, HNRNPL, HOXA7, HOXC10, HPS4, HPSE2, HSD3B2, HSPG2, HTATIP2, HTR1F,
HTR5A, HTRA2, HUWE1, HYDIN, IARS1, ICAM1, IDUA, IFT140, IFT22, IGDCC4, IGFALS, IGFL2, IGFLR1, IGLON5, IGSF9, IKBKB, IL16, IL2RG, IL36B, IL6ST, IL7, IMPG1, IMPG2, INHBC, INO80C,
INPP4A, INPP5A, INPP5F, INTU, IPO4, IQCC, IQSEC1, IQSEC3, IRAG1, IRAK2, IREB2, IRS2, ITGA2B, ITGA5, ITGA6, ITGB2, ITGB5, ITGBL1, ITIH1, ITPR2, ITPR3, ITPRIP, JAKMIP1, KAT6A, KAZN,
KBTBD8, KCNC1, KCND2, KCNF1, KCNH2, KCNH3, KCNIP3, KCNK9, KDM6B, KIAA0586, KIAA0753, KIAA0930, KIAA1217, KIAA1549, KIF1C, KIF21A, KIF21B, KIF22, KIF24, KIF26A, KIF26B, KIF4B, KIRREL2, KLB, KLF17,
KLF3, KLHL14, KLHL27, KLHL29, KLHL4, KLK9, KMT2A, KMT2C, KMT2D, KRT71, KRT80, KRT82, KRTAP19-3, KRTAP4-9, L1CAM, LAMA3, LAMA4, LARP1, LARP4B, LBR, LBX1, LCE2C, LCMT2, LCN6, LCORL,
LCT, LDHD, LGSN, LHFPL4, LHX1, LIG4, LILRA1, LILRB1, LIMK2, LMOD3, LONP2, LOXHD1, LPO, LRBA, LRIG1, LRP1, LRP1B, LRP2, LRR1, LRRC14B, LRRC18, LRRC43, LRRC7, LRRC8E, LRWD1,
LTF, LTN1, LY6D, LYPD2, LZTS3, MADD, MAGEC1, MAGI1, MALAT1, MAMDC4, MAN2A2, MAP1A, MAP1B, MAP2, MAP2K1, MAP3K2, MAP3K5, MAP3K6, MAP4K3, MAP4K4, MAP7D1, MAU2, MBD6, MCM3AP, MDN1,
MEGF11, MEI1, METRNL, MFHAS1, MFN1, MFRP, MFSD12, MFSD2B, MGA, MGAM, MGAT1, MGAT3, MGAT4B, MGAT5B, MGST3, MIA2, MICAL2, MICALL2, MINAR1, MINPP1, MIP, MKI67, MKLN1, MLH1, MMEL1,
MMP26, MMS22L, MOCS1, MOV10, MOV10L1, MPDZ, MPHOSPH10, MROH7, MRPL44, MRPS18A, MRTFA, MS4A8, MSLNL, MSTN, MSX2, MTCL1, MTMR10, MTUS1, MUC12, MUC16, MUC17, MVB12A, MXRA5, MYBBP1A, MYBPC2,
MYBPC3, MYCL, MYF5, MYH10, MYH14, MYO16, MYO18B, MYO7A, MYOF, MYOM3, MYPN, MYRIP, N4BP2, NALCN, NALF1, NAV2, NCAM2, NCKAP1L, NCKAP5L, NDP, NDUFAB1, NDUFS1, NEB, NELL1, NELL2,
NEMP1, NEU4, NEURL1, NFATC1, NFIA, NFIB, NFIL3, NHLH1, NHS, NID2, NISCH, NLN, NLRP11, NLRP9, NME4, NNT, NOL8, NOLC1, NOS1, NOS3, NOXO1, NPAS1, NPAS2, NPAS4, NPAT,
NPFFR1, NPFFR2, NPHP1, NPHS1, NPHS2, NPR3, NPY4R, NR2C1, NR2F2, NRIP1, NRN1L, NRXN2, NUDT7, NUP188, NUP93, OAS1, OBSCN, OCM2, ODAD2, OIT3, OLAH, OLIG2, OPLAH, OR10G9, OR10J3,
OR11L1, OR13C8, OR13J1, OR1D5, OR2AG1, OR2AT4, OR2B11, OR2H1, OR3A3, OR4F6, OR4M1, OR4M2, OR6X1, OR9Q2, OTOF, OTUD3, OXNAD1, P2RX4, P4HA3, PACC1, PACSIN3, PALLD, PAPPA, PARVG, PAX5,
PBX4, PCBP2, PCDH1, PCDH15, PCDH19, PCDH7, PCDHA1, PCDHA12, PCDHAC2, PCDHB4, PCDHGA10, PCDHGA11, PCDHGA12, PCDHGA3, PCDHGA6, PCDHGA7, PCDHGB2, PCF11, PCIF1, PCNT, PCNX1, PCNX2, PCNX3, PCSK4, PDE3A,
PDE4B, PDIA5, PDZD2, PDZD4, PDZD7, PDZD8, PELP1, PEX3, PFAS, PHACTR3, PHLDA2, PHLDB1, PHLPP2, PI16, PIEZO1, PIEZO2, PIGY, PIK3C2B, PIK3R2, PIP5K1C, PITPNM1, PITPNM3, PIWIL2, PKD1L1, PKHD1,
PKN1, PLA2G4F, PLCG2, PLD3, PLEC, PLEKHA5, PLEKHA7, PLEKHG5, PLEKHG6, PLVAP, PLXNA2, PLXNC1, PM20D1, PMEL, PML, PMM1, POLA2, POLD1, POLR2A, POMT1, PON3, POR, POT1, POU2F3, POU5F1,
PPARD, PPFIA4, PPL, PPM1H, PPP1R12A, PPP1R15B, PPP2R3C, PRDX1, PREPL, PRKAB1, PRKACG, PRKCE, PRKDC, PRPF38B, PRR14L, PRR7, PRRG1, PRSS21, PRSS36, PRSS53, PRUNE2, PSD3, PSG8, PSME3, PTGDS,
PTGR3, PTK2B, PTPN13, PTPN21, PTPN5, PTPN6, PTPRB, PTPRG, PTPRM, PTPRS, PTTG1IP, PWWP2B, PXDN, PXDNL, PYDC1, PYM1, PYROXD1, QDPR, QRFPR, RAB11FIP5, RAB37, RABEPK, RABGAP1, RAD9A, RAE1,
RAI1, RALGAPB, RAMP3, RAPGEF4, RASA3, RASAL2, RAX, RBBP8, RBM27, RBM45, RBM6, RBMXL3, RDH13, REC8, RECQL, RECQL5, REG3A, REL, RERE, REV3L, RFWD3, RGS12, RGS9, RHOBTB1, RIMBP2,
RIN2, RIN3, RIOX2, RIPOR1, RLF, RLN2, RMDN3, RNF103, RNF111, RNF169, RNMT, ROBO2, ROBO4, ROCK1, ROCK2, RP1, RP1L1, RPA3, RPL3, RPL32, RPP40, RPS9, RPTOR, RREB1, RRM2,
RSPH4A, RSPRY1, RTEL1, RTL8C, RUSC1, RWDD2B, RYR1, RYR2, RYR3, SAAL1, SACK1H, SAFB2, SALL4, SAMD4A, SAMD9L, SCAF1, SCARF1, SCGB3A2, SCN10A, SCN11A, SCRIB, SEC24C, SELE, SEMA3E, SEMA4D,
SERAC1, SERINC5, SERPINA6, SERPINB4, SERPINF1, SETD1B, SF3A2, SFMBT1, SFMBT2, SFT2D2, SGCZ, SGMS1, SGSM1, SGSM2, SGTB, SH3BP1, SH3BP2, SH3BP5L, SH3GLB2, SH3KBP1, SH3RF2, SHISAL1, SIAE, SIK3, SIPA1L3,
SIVA1, SKAP1, SKIC2, SLC10A2, SLC11A1, SLC12A3, SLC16A11, SLC16A2, SLC17A2, SLC18A2, SLC1A6, SLC25A34, SLC25A42, SLC27A4, SLC27A6, SLC36A1, SLC38A12, SLC39A14, SLC4A10, SLC4A8, SLC66A1, SLC6A17, SLC6A2, SLC6A3, SLC71A2,
SLC7A13, SLC7A5, SLIT3, SMARCA2, SMPD2, SNAP25, SNCB, SNRPN, SNTG1, SNUPN, SOBP, SOS2, SOX2, SOX30, SOX5, SOX8, SPAST, SPATA13, SPECC1L, SPEF1, SPEF2, SPEN, SPON1, SRC, SREBF1,
SRGAP1, SRGAP2, SSR2, ST8SIA6, STAB1, STAG3, STAMBPL1, STARD10, STARD9, STBD1, STK24, STK25, STOX2, STX12, STXBP1, SUN1, SYNE2, SYNPO2L, SYT10, SYT17, SYT2, SYTL1, TACR3, TAF1B, TAF5,
TAF6, TANC2, TBC1D10A, TBC1D31, TBC1D9B, TBCK, TBL1Y, TBX22, TDRD12, TEKT4, TENM4, TENT4A, TENT5A, TEP1, TERB1, TET1, TEX15, TG, TGFA, THAP4, THRSP, TIAM1, TIE1, TIPE3, TJP2,
TLE2, TLN1, TLNRD1, TLR1, TLR9, TM9SF2, TM9SF4, TMC3, TMEM131L, TMEM132A, TMEM132C, TMEM143, TMEM151A, TMEM164, TMEM196, TMEM31, TMEM50A, TMEM64, TMEM82, TMEM94, TMPRSS6, TMTC1, TMUB2, TNC, TNIK,
TNKS, TNS1, TNS3, TOP1MT, TOX2, TP53BP1, TPCN1, TPST2, TRAIP, TRAK1, TRANK1, TRAPPC1, TREML2, TRIM14, TRIM41, TRIM54, TRIM59, TRIM66, TRIM9, TRIML1, TRIO, TRNT1, TRPM2, TRPM8, TSHZ1,
TSNARE1, TSNAXIP1, TSPAN15, TSPOAP1, TTC28, TTLL4, TTLL5, TTLL8, TTN, TUT4, U2AF2, UBA2, UBA3, UBE2U, UBR4, UBTF, UBXN7, UCHL5, UCN3, UFC1, UGT1A3, ULK4, UNC13C, UNKL, UPF1,
UPF3B, USP42, USP45, USP47, USP48, USP54, USP6NL, USP9Y, UVSSA, VAMP4, VIL1, VPS33A, VRK1, VRK2, WAPL, WASL, WBP11, WDFY4, WDR25, WDR36, WDR55, WDR97, WFS1, WIZ, WNT7B,
WRAP53, WWC2, XKR6, XKRX, XPO4, XPO5, XYLT1, XYLT2, YEATS2, YME1L1, ZAP70, ZAR1L, ZBTB21, ZBTB22, ZBTB25, ZBTB33, ZBTB35, ZC3HAV1, ZCCHC14, ZDHHC1, ZFHX3, ZFYVE28, ZMYM2, ZNF208, ZNF219,
ZNF227, ZNF229, ZNF235, ZNF254, ZNF274, ZNF300, ZNF354A, ZNF365, ZNF394, ZNF407, ZNF416, ZNF418, ZNF429, ZNF432, ZNF441, ZNF446, ZNF451, ZNF497, ZNF532, ZNF536, ZNF544, ZNF564, ZNF567, ZNF607, ZNF615,
ZNF623, ZNF638, ZNF648, ZNF66, ZNF691, ZNF7, ZNF707, ZNF766, ZNF776, ZNF777, ZNF786, ZNF836, ZNF845, ZNF85, ZNF850, ZNF91, ZSWIM8

Set: LIM1215
Colonic cancer cell line. (BRENDA Tissue and Enzyme Source Ontology, BTO_0001916)
